# HERBIMYCIN

Organism: Homo sapiens
Source: Harmonizome dataset DGIdb Drug Targets 2026
Set type: drug
Association: protein-drug associations by data aggregation and curation
Measurement: association by data aggregation

A 19-membered macrocyle incorporating a benzoquinone ring and a lactam functionality. It is an ansamycin antibiotic that induces apoptosis and displays antitumour effects. (Chemical Entities of Biological Interest Ontology, CHEBI_5674)

Genes (9):
MARCKSL1, CD9, ERCC1, CD4, HSP90AA1, BCR, PLAU, FLT3, PIK3CA

Link: https://dgidb.org/results?searchType=drug&searchTerms=HERBIMYCIN
